Set: organelle fusion (GO:0048284)
Species: Caenorhabditis elegans
Database: WormEnrichr library GO Biological Process GeneRIF
Set type: genes linked to the term through PubMed papers that mention both

Genes (90):
acl-6, arl-8, C46G7.2, ccz-1, ced-1, ced-3, ced-9, cki-1, cpx-1, cul-4, daf-12, ddb-1, dhc-3, dpy-23, dre-1, drp-1, dyn-1, eat-3, eff-1, egl-1, exc-7, fis-2, fzo-1, glh-1, haf-4,
haf-9, ham-1, hif-1, lem-2, lgg-2, lrr-1, lst-4, misc-1, moma-1, nhr-6, nhx-2, nlg-1, nrx-1, pab-1, par-5, pat-3, pbo-1, pgl-1, pgl-3, pros-1, pxl-1, rab-10, rab-11.1, rab-5, rab-6.1,
rab-7, rabx-5, ral-1, rnf-121, rsy-1, sand-1, sar-1, sec-10, sec-22, sep-1, sid-5, skn-1, snx-1, sorf-1, sorf-2, spe-38, spe-39, spe-41, srp-2, stl-1, sun-1, syd-2, syx-3, T03G6.3, tbc-2,
tfg-1, tom-1, tpst-1, unc-10, unc-104, unc-116, unc-13, unc-18, unc-75, unc-83, unc-84, vps-18, vps-33.1, vps-33.2, wdr-23
